Prochloron didemni: curated Gene Ontology annotations
Source: UniProt-GOA
Evidence codes: EXP inferred from experiment

plasma membrane-derived thylakoid membrane (cellular component, GO:0031676)
- pcb (Chlorophyll a/b light-harvesting protein Pcb): located in, EXP PMID:12837938
